Organism: Schizosaccharomyces pombe
Source: PomBase single-locus phenotype annotations

Genes whose perturbation gives this phenotype (1):
- egt2 (ergothioneine biosynthesis methyltransferase Egt2): egt2delta (deletion, Substance quantification) PMID:24828577

Phenotype: increased cellular hercynylcysteine sulfoxide level
A cell phenotype in which the amount of hercynylcysteine sulfoxide measured in a cell is higher than normal.
Identifier: FYPO:0003522
Synonyms: increased cellular hercynylcysteine sulphoxide level; increased hercynylcysteine sulfoxide level
Parent terms: is a increased level of substance in cell
